IKBKB (inhibitor of nuclear factor kappa B kinase subunit beta)
Homo sapiens, TFLink, small- and large-scale evidence

Targets (7):
- CD44 (CD44 molecule (IN blood group))
- CXCL8 (C-X-C motif chemokine ligand 8)
- MMP9 (matrix metallopeptidase 9)
- NANOS2 (nanos C2HC-type zinc finger 2)
- NOS2 (nitric oxide synthase 2)
- TP53 (tumor protein p53)
- VCAM1 (vascular cell adhesion molecule 1)
